behavioral response to starvation
Mus musculus, Gene Ontology annotations

Any process that results in a change in the behavior of an organism as a result of deprivation of nourishment.

Identifier: GO:0042595
Synonyms: behavioural response to starvation
Parent terms: is a response to starvation
Aspect: biological process
Evidence codes: IBA biological aspect of ancestor; IMP mutant phenotype

Genes annotated directly (2):
- Sirt1 (sirtuin 1): acts upstream of or within, IMP PMID:20668205
- Galp (galanin-like peptide): acts upstream of or within, IMP PMID:18775887 | involved in, IBA
